cell adhesion
Canis lupus familiaris, Gene Ontology annotations

The attachment of a cell, either to another cell or to an underlying substrate such as the extracellular matrix, via cell adhesion molecules.

Identifier: GO:0007155
Parent terms: is a cellular process
Child terms with annotated genes: cell-substrate adhesion (102); cell adhesion mediated by integrin (41); cell adhesion involved in heart morphogenesis (5); cell-cell adhesion (347)
Aspect: biological process
Evidence codes: IBA biological aspect of ancestor; IEA electronic annotation; ISS sequence or structural similarity

Genes annotated directly (4):
- CTNNB1 (catenin beta 1): involved in, IEA; ISS
- VWF (von Willebrand factor): involved in, IEA; ISS
- ALCAM (activated leukocyte cell adhesion molecule): involved in, IBA; IEA; ISS
- ADGRE2 (adhesion G protein-coupled receptor E2): involved in, ISS

Genes annotated directly: involved in, IBA (14):
CLDN11 LOC100687983 DPT COL5A1 FES PRKX CLDN9 CLDN6 MCAM ANXA9 ANXA2 FER CDHR3 CLDN3

Genes annotated directly: involved in, IEA (157):
PCDH12, MADCAM1, CD24, ITGAM, ACAN, FARP2, A0A8I3NMX1, SELE, CDH4, CTNNAL1, CTNNA1, CDH17, SUSD5, THBS1, CDHR1, CAPN15, ITGA2, CELSR2, A0A8I3NT99, COL16A1, PARVG, ICAM3, LOC489647, CELSR3, JAK2,
THBS3, KITLG, ICAM2, JAM3, ITGA2B, CDH13, CDH20, A0A8I3N5K8, SELL, CDH7, TNFAIP6, DSG1, PCDH15, TM9SF4, ITGA8, CDHR5, ITGAE, ASTL, VCAN, JUP, COMP, THY1, CDH9, LOC102154778, DSC2,
TLN1, A0A8I3PNW6, ITGA6, CX3CR1, LOC480476, PARVB, CELSR1, BCAN, CDH6, ITGA10, LYVE1, POSTN, PXDN, THBS2, TGFBI, ITGA1, SELP, CDH16, RHOB, NCAN, HAPLN4, ICAM1, DSG3, ACHE, CDH2,
FREM2, NCAM2, VCAM1, STAB2, ITGA5, PCDH10, LOC476816, DSG4, ITGAV, MXRA8, CDH24, TOR1A, RPSA, CDH12, DCHS2, ITGAD, CDH5, ADAM18, CDH23, CDH19, A0A8I3MHS7, ITGA3, CD9, HAPLN1, A0A8I3RZY4,
CD34, CDH10, F11R, PARVA, CDH3, NECTIN3, PCDH8, SPP1, CDH8, EPHB4, DAG1, SORBS3, HAPLN2, TINAG, ITGA4, CTNNA2, CDH15, A0A8I3NVU3, ICAM5, ITGAL, CDH18, FAT4, TLN2, CTNNA3, LMLN,
A0A8I3Q225, CDH1, DSG2, ICAM4, ITGA9, LOC609612, CCN2, FERMT1, THBS4, CD4, LAMC1, IBSP, NINJ2, CDH11, AGER, ITGA11, IZUMO1R, CDH26, CIROP, MRPL17, HRC, NCAM1, FAT1, NECTIN4, ITGA7,
CDH22, STAB1, PARD3, PCDH17, CCN3, DSC3, FAT3

Genes annotated directly: involved in, IBA; IEA (20):
BCAM, CCN4, LOC102152131, LOC475575, CCN1, A0A8I3MMC4, SPON2, LOC119881386, LOC484343, CCN6, SIGLEC11, PARD3B, SPON1, ADAM2, LOC482849, LOC607729, LOC100686511, LOC476396, CCN5, AMBN

Genes annotated directly: involved in, IEA; IBA (31):
- A0A8I3MK11
- A0A8I3NNF8
- CD44 (CD44 molecule)
- CDHR2 (cadherin related family member 2)
- FAT2 (FAT atypical cadherin 2)
- LOC106557821 (protocadherin beta-3)
- LOC111091918 (protocadherin alpha-4-like)
- LOC111094198 (protocadherin alpha-5-like)
- LOC119863934 (protocadherin alpha-12-like)
- LOC487172 (protocadherin beta-5)
- LOC487173 (protocadherin beta-6)
- LOC487174 (protocadherin beta-7)
- LOC487175 (protocadherin beta-14)
- LOC487177 (protocadherin beta-15)
- LOC487178 (protocadherin beta-15)
- LOC607624 (protocadherin gamma-A9)
- LOC608881 (protocadherin-11 X-linked)
- NINJ1 (ninjurin 1)
- PCDH1 (protocadherin 1)
- PCDH18 (protocadherin 18)
- PCDH19 (protocadherin 19)
- PCDH20 (protocadherin 20)
- PCDH7 (protocadherin 7)
- PCDH9 (protocadherin 9)
- PCDHB1 (protocadherin beta 1)
- PCDHB16
- PCDHB4
- PCDHGB1
- PCDHGC5
- PDPN (podoplanin)
- VCL (vinculin)

Further genes annotated to more specific terms (284):
A0A8I3N5L4, A0A8I3Q0E9, A0A8I3S9C7, ACTN2, ACTN3, ACVR1, ADAM9, ADAMTS12, ADD2, ADGRL1, ADGRL3, AFDN, AMIGO1, AMIGO2, AMIGO3, ANGPTL3, ANGPTL6, ANTXR1, APOA4, ARVCF, ASTN1, ASTN2, BLOC1S4, BMP7, BOC,
BSG, CADM1, CADM2, CADM3, CADM4, CAMSAP3, CBLL1, CBLN1, CCDC141, CCL21, CD177, CD2, CD200, CD47, CD6, CD63, CD93, CD96, CD99, CDK5R1, CDON, CEACAM18, CEACAM20, CLDN1, CLDN19,
CLDN2, CLSTN2, CLSTN3, CNTN1, CNTN2, CNTN3, CNTN4, CNTN5, CNTN6, COL3A1, CORO1A, CORO2B, CRB1, CRB2, CRTAM, CSTA, CTNND1, CTNND2, CTTN, CXADR, DCC, DDR1, DLG1, DLG2, DLG3,
DLG4, DLK1, DLK2, DLL3, DNER, DSCAM, DSCAML1, DSP, EGFR, ELFN1, ELFN2, EMILIN1, ENTPD1, EPCAM, EPDR1, EPHA1, EPHB1, EPHB3, ERBIN, ESAM, EZR, FBLIM1, FBN1, FERMT2, FERMT3,
FGA, FGB, FGFRL1, FGG, FGL1, FGL2, FIBP, FLRT2, FLRT3, FN1, FRAS1, GATA1, GATA5, GCNT1, GLDN, GPC4, GRID2, HMCN1, HOXD3, HPSE, ICOS, IGDCC3, IGDCC4, IGSF21, IGSF23,
IGSF5, IL1B, IL1RAP, ILK, ITGB1, ITGB1BP1, ITGB2, ITGB3, ITGB4, ITGB5, ITGB6, ITGB7, ITGB8, ITGBL1, IZUMO1, JAM2, JAML, KIRREL1, KIRREL2, KIRREL3, KIT, LAMB1, LAMB2, LAMB3, LAMB4,
LIMS1, LIMS2, LINGO3, LOC119868795, LOC119876865, LOC119881359, LOC119881742, LOC479600, LOC479761, LOC483087, LOC611363, LPP, LRFN4, LRFN5, LRRC1, LRRC4, LRRC4B, LRRC4C, LRRC7, MDGA1, MDGA2, MIP, MMP24, MMRN1, MMRN2,
MPZ, MPZL2, MSLNL, MUC4, MUSK, MYOT, MYPN, NECTIN1, NECTIN2, NEO1, NFASC, NID1, NID2, NLGN1, NOTCH3, NPHS1, NPTN, NRCAM, NT5E, NTN4, NTNG1, NTNG2, OLR1, OPCML, OTOA,
P2RY12, PALLD, PDGFRA, PEAR1, PECAM1, PERP, PIP5K1A, PKP1, PKP2, PKP3, PKP4, PLEKHA7, PLPP3, PNN, PODXL2, POPDC1, POPDC2, POPDC3, PRICKLE1, PRTG, PTK7, PTPRD, PTPRF, PTPRS, PVR,
PXN, RAB1A, RAC2, RAP2B, RCC2, RET, RHOA, RHOD, ROBO4, RSU1, S100A9, SCARF1, SCARF2, SCRIB, SDK1, SDK2, SELPLG, SERPINB8, SLC6A4, SMAD6, SNED1, SORBS1, SPEGNB, SRCIN1, SRPX2,
STK10, STRC, STXBP3, SVEP1, SYK, SYNJ2BP, TACSTD2, TAOK2, TAX1BP3, TECTA, TEK, TENM1, TENM2, TENM3, TENM4, TGFB2, TGFBR2, TJP1, TJP2, TJP3, TMEM47, TMIGD1, TNF, TSC1, TUBB1,
TYRO3, UBASH3B, VEZT, VMP1, VTN, VWA2, WHAMM, XG, ZYX
